microRNA set: FKBP2
Species: Homo sapiens
Database: miEAA, NPInter mature

microRNAs (22):
hsa-miR-301b-3p, hsa-miR-3666, hsa-miR-497-3p, hsa-miR-4295, hsa-miR-454-3p, hsa-miR-424-5p, hsa-miR-320d, hsa-miR-15b-5p, hsa-miR-4429, hsa-miR-195-3p, hsa-miR-152-3p, hsa-miR-301a-3p, hsa-miR-1197, hsa-miR-324-3p, hsa-miR-503-3p, hsa-miR-130b-3p, hsa-miR-130a-3p, hsa-miR-16-1-3p, hsa-miR-7-2-3p, hsa-miR-320b, hsa-miR-455-3p, hsa-miR-320c
